Compound: celastrol
Species: Homo sapiens
Database: DSigDB
Evidence: PubChem bioassay activity

Targets (1):
- PTGER2 (prostaglandin E receptor 2)
